microRNA set: mRNA processing (GO:0006397)
Species: Homo sapiens
Database: miEAA, GO Annotations indirect mature

microRNAs (955):
hsa-let-7a-5p, hsa-let-7b-5p, hsa-let-7c-3p, hsa-let-7c-5p, hsa-let-7d-3p, hsa-let-7d-5p, hsa-let-7e-5p, hsa-let-7f-5p, hsa-let-7g-5p, hsa-let-7i-5p, hsa-miR-1-3p, hsa-miR-100-3p, hsa-miR-103a-3p, hsa-miR-106a-3p, hsa-miR-106a-5p, hsa-miR-106b-5p, hsa-miR-107, hsa-miR-10a-5p, hsa-miR-10b-3p, hsa-miR-10b-5p, hsa-miR-1180-3p, hsa-miR-1183, hsa-miR-1184, hsa-miR-1197, hsa-miR-1199-5p,
hsa-miR-1207-5p, hsa-miR-1208, hsa-miR-122-5p, hsa-miR-1224-3p, hsa-miR-1225-5p, hsa-miR-1226-5p, hsa-miR-1227-3p, hsa-miR-1227-5p, hsa-miR-1228-3p, hsa-miR-1229-3p, hsa-miR-1229-5p, hsa-miR-122b-3p, hsa-miR-1231, hsa-miR-1236-3p, hsa-miR-124-3p, hsa-miR-1250-3p, hsa-miR-1252-3p, hsa-miR-1252-5p, hsa-miR-1253, hsa-miR-1255b-2-3p, hsa-miR-125a-3p, hsa-miR-126-5p, hsa-miR-1260b, hsa-miR-1264, hsa-miR-1267,
hsa-miR-1273h-5p, hsa-miR-1276, hsa-miR-1277-5p, hsa-miR-128-1-5p, hsa-miR-128-2-5p, hsa-miR-128-3p, hsa-miR-1283, hsa-miR-1284, hsa-miR-1285-3p, hsa-miR-1285-5p, hsa-miR-1287-3p, hsa-miR-1288-5p, hsa-miR-129-5p, hsa-miR-1295b-5p, hsa-miR-1296-5p, hsa-miR-1297, hsa-miR-1299, hsa-miR-1301-3p, hsa-miR-1303, hsa-miR-1304-3p, hsa-miR-1304-5p, hsa-miR-1305, hsa-miR-130a-3p, hsa-miR-130a-5p, hsa-miR-130b-3p,
hsa-miR-130b-5p, hsa-miR-1322, hsa-miR-1323, hsa-miR-134-5p, hsa-miR-1343-3p, hsa-miR-135b-3p, hsa-miR-138-5p, hsa-miR-140-3p, hsa-miR-140-5p, hsa-miR-141-3p, hsa-miR-142-5p, hsa-miR-1468-5p, hsa-miR-146a-3p, hsa-miR-148a-5p, hsa-miR-149-3p, hsa-miR-149-5p, hsa-miR-153-5p, hsa-miR-1537-5p, hsa-miR-1538, hsa-miR-155-5p, hsa-miR-15a-3p, hsa-miR-15a-5p, hsa-miR-15b-5p, hsa-miR-16-5p, hsa-miR-17-5p,
hsa-miR-181a-5p, hsa-miR-1827, hsa-miR-183-3p, hsa-miR-183-5p, hsa-miR-185-3p, hsa-miR-185-5p, hsa-miR-186-5p, hsa-miR-187-5p, hsa-miR-18a-3p, hsa-miR-18a-5p, hsa-miR-1909-3p, hsa-miR-190a-3p, hsa-miR-191-5p, hsa-miR-1912-3p, hsa-miR-1913, hsa-miR-1915-3p, hsa-miR-192-3p, hsa-miR-192-5p, hsa-miR-193a-3p, hsa-miR-193b-3p, hsa-miR-195-5p, hsa-miR-196a-5p, hsa-miR-196b-5p, hsa-miR-197-3p, hsa-miR-19a-5p,
hsa-miR-19b-1-5p, hsa-miR-19b-2-5p, hsa-miR-19b-3p, hsa-miR-200a-3p, hsa-miR-200b-3p, hsa-miR-200c-3p, hsa-miR-202-3p, hsa-miR-203a-3p, hsa-miR-204-5p, hsa-miR-205-3p, hsa-miR-205-5p, hsa-miR-2052, hsa-miR-206, hsa-miR-208a-3p, hsa-miR-208a-5p, hsa-miR-208b-3p, hsa-miR-208b-5p, hsa-miR-20a-5p, hsa-miR-20b-5p, hsa-miR-21-3p, hsa-miR-21-5p, hsa-miR-210-3p, hsa-miR-211-5p, hsa-miR-2113, hsa-miR-2114-3p,
hsa-miR-2115-3p, hsa-miR-2116-3p, hsa-miR-215-5p, hsa-miR-216a-3p, hsa-miR-216a-5p, hsa-miR-217-5p, hsa-miR-218-2-3p, hsa-miR-218-5p, hsa-miR-219a-2-3p, hsa-miR-219b-3p, hsa-miR-22-3p, hsa-miR-221-3p, hsa-miR-222-3p, hsa-miR-223-5p, hsa-miR-2277-3p, hsa-miR-2278, hsa-miR-2355-3p, hsa-miR-2355-5p, hsa-miR-23a-3p, hsa-miR-23b-3p, hsa-miR-23c, hsa-miR-2467-3p, hsa-miR-25-3p, hsa-miR-25-5p, hsa-miR-2681-5p,
hsa-miR-26a-1-3p, hsa-miR-26a-2-3p, hsa-miR-26a-5p, hsa-miR-26b-5p, hsa-miR-27a-3p, hsa-miR-27b-3p, hsa-miR-2909, hsa-miR-296-3p, hsa-miR-297, hsa-miR-298, hsa-miR-299-3p, hsa-miR-299-5p, hsa-miR-29b-2-5p, hsa-miR-29b-3p, hsa-miR-29c-3p, hsa-miR-301a-3p, hsa-miR-301b-3p, hsa-miR-302a-3p, hsa-miR-302a-5p, hsa-miR-302b-3p, hsa-miR-302c-3p, hsa-miR-302c-5p, hsa-miR-302d-3p, hsa-miR-302e, hsa-miR-3064-3p,
hsa-miR-3064-5p, hsa-miR-3065-5p, hsa-miR-30a-3p, hsa-miR-30a-5p, hsa-miR-30b-3p, hsa-miR-30b-5p, hsa-miR-30c-1-3p, hsa-miR-30c-2-3p, hsa-miR-30c-5p, hsa-miR-30d-3p, hsa-miR-30d-5p, hsa-miR-30e-3p, hsa-miR-30e-5p, hsa-miR-31-5p, hsa-miR-3116, hsa-miR-3118, hsa-miR-3121-3p, hsa-miR-3124-3p, hsa-miR-3125, hsa-miR-3127-3p, hsa-miR-3129-3p, hsa-miR-3130-3p, hsa-miR-3133, hsa-miR-3135b, hsa-miR-3136-3p,
hsa-miR-3140-3p, hsa-miR-3144-5p, hsa-miR-3148, hsa-miR-3150b-3p, hsa-miR-3151-5p, hsa-miR-3153, hsa-miR-3154, hsa-miR-3156-3p, hsa-miR-3156-5p, hsa-miR-3160-5p, hsa-miR-3161, hsa-miR-3163, hsa-miR-3166, hsa-miR-3167, hsa-miR-3176, hsa-miR-3178, hsa-miR-3180-5p, hsa-miR-3184-5p, hsa-miR-3185, hsa-miR-3187-3p, hsa-miR-3187-5p, hsa-miR-3189-3p, hsa-miR-3189-5p, hsa-miR-3190-3p, hsa-miR-3190-5p,
hsa-miR-3194-3p, hsa-miR-3194-5p, hsa-miR-3199, hsa-miR-32-3p, hsa-miR-32-5p, hsa-miR-3201, hsa-miR-3202, hsa-miR-320a-3p, hsa-miR-320b, hsa-miR-320c, hsa-miR-320d, hsa-miR-324-3p, hsa-miR-324-5p, hsa-miR-328-3p, hsa-miR-329-3p, hsa-miR-330-3p, hsa-miR-331-3p, hsa-miR-331-5p, hsa-miR-335-3p, hsa-miR-335-5p, hsa-miR-338-5p, hsa-miR-33a-3p, hsa-miR-340-5p, hsa-miR-342-3p, hsa-miR-34a-5p,
hsa-miR-34b-3p, hsa-miR-34b-5p, hsa-miR-34c-3p, hsa-miR-34c-5p, hsa-miR-3529-3p, hsa-miR-3609, hsa-miR-361-5p, hsa-miR-3611, hsa-miR-3613-3p, hsa-miR-3614-5p, hsa-miR-3616-5p, hsa-miR-362-3p, hsa-miR-362-5p, hsa-miR-3622a-3p, hsa-miR-3622b-3p, hsa-miR-363-3p, hsa-miR-363-5p, hsa-miR-3646, hsa-miR-3652, hsa-miR-365a-3p, hsa-miR-3662, hsa-miR-3665, hsa-miR-3666, hsa-miR-3667-3p, hsa-miR-3668,
hsa-miR-367-3p, hsa-miR-367-5p, hsa-miR-3671, hsa-miR-3672, hsa-miR-3674, hsa-miR-3677-5p, hsa-miR-3678-3p, hsa-miR-3679-3p, hsa-miR-3680-3p, hsa-miR-3681-3p, hsa-miR-3685, hsa-miR-3688-5p, hsa-miR-3689a-3p, hsa-miR-3689a-5p, hsa-miR-3689b-3p, hsa-miR-3689b-5p, hsa-miR-3689c, hsa-miR-3689d, hsa-miR-3689e, hsa-miR-3689f, hsa-miR-3691-3p, hsa-miR-372-3p, hsa-miR-373-3p, hsa-miR-374a-3p, hsa-miR-374a-5p,
hsa-miR-374b-3p, hsa-miR-374b-5p, hsa-miR-375-3p, hsa-miR-376a-2-5p, hsa-miR-376a-3p, hsa-miR-376a-5p, hsa-miR-376b-3p, hsa-miR-377-3p, hsa-miR-377-5p, hsa-miR-378a-3p, hsa-miR-378a-5p, hsa-miR-378g, hsa-miR-381-3p, hsa-miR-383-5p, hsa-miR-384, hsa-miR-3907, hsa-miR-3912-3p, hsa-miR-3912-5p, hsa-miR-3916, hsa-miR-3919, hsa-miR-3922-3p, hsa-miR-3922-5p, hsa-miR-3925-5p, hsa-miR-3928-3p, hsa-miR-3929,
hsa-miR-3935, hsa-miR-3941, hsa-miR-3942-3p, hsa-miR-409-3p, hsa-miR-410-3p, hsa-miR-412-3p, hsa-miR-421, hsa-miR-423-3p, hsa-miR-423-5p, hsa-miR-424-5p, hsa-miR-425-3p, hsa-miR-4252, hsa-miR-4257, hsa-miR-4261, hsa-miR-4267, hsa-miR-4268, hsa-miR-4269, hsa-miR-4272, hsa-miR-4278, hsa-miR-4279, hsa-miR-4282, hsa-miR-4287, hsa-miR-4289, hsa-miR-429, hsa-miR-4292,
hsa-miR-4293, hsa-miR-4294, hsa-miR-4295, hsa-miR-4301, hsa-miR-4302, hsa-miR-4303, hsa-miR-4306, hsa-miR-4307, hsa-miR-4308, hsa-miR-431-5p, hsa-miR-4310, hsa-miR-4311, hsa-miR-4319, hsa-miR-432-3p, hsa-miR-4323, hsa-miR-4328, hsa-miR-4418, hsa-miR-4422, hsa-miR-4423-5p, hsa-miR-4424, hsa-miR-4426, hsa-miR-4427, hsa-miR-4429, hsa-miR-4430, hsa-miR-4432,
hsa-miR-4433a-3p, hsa-miR-4433b-3p, hsa-miR-4434, hsa-miR-4435, hsa-miR-4436b-3p, hsa-miR-4437, hsa-miR-4438, hsa-miR-4442, hsa-miR-4446-3p, hsa-miR-4446-5p, hsa-miR-4447, hsa-miR-4448, hsa-miR-4452, hsa-miR-4458, hsa-miR-4465, hsa-miR-4472, hsa-miR-4477a, hsa-miR-4478, hsa-miR-4482-3p, hsa-miR-4486, hsa-miR-4490, hsa-miR-4491, hsa-miR-4492, hsa-miR-4495, hsa-miR-4496,
hsa-miR-4498, hsa-miR-449b-3p, hsa-miR-4500, hsa-miR-4505, hsa-miR-4508, hsa-miR-450a-5p, hsa-miR-450b-5p, hsa-miR-4510, hsa-miR-4511, hsa-miR-4512, hsa-miR-4514, hsa-miR-4516, hsa-miR-451b, hsa-miR-4521, hsa-miR-4522, hsa-miR-4524a-3p, hsa-miR-4524b-3p, hsa-miR-4529-5p, hsa-miR-4531, hsa-miR-4537, hsa-miR-4539, hsa-miR-454-3p, hsa-miR-454-5p, hsa-miR-455-3p, hsa-miR-4632-5p,
hsa-miR-4641, hsa-miR-4643, hsa-miR-4644, hsa-miR-4646-3p, hsa-miR-4647, hsa-miR-4649-3p, hsa-miR-4649-5p, hsa-miR-4651, hsa-miR-4652-5p, hsa-miR-4653-3p, hsa-miR-4657, hsa-miR-466, hsa-miR-4662b, hsa-miR-4663, hsa-miR-4666a-3p, hsa-miR-4666a-5p, hsa-miR-4666b, hsa-miR-4667-3p, hsa-miR-4668-3p, hsa-miR-4668-5p, hsa-miR-4671-3p, hsa-miR-4672, hsa-miR-4674, hsa-miR-4675, hsa-miR-4680-3p,
hsa-miR-4684-5p, hsa-miR-4685-3p, hsa-miR-4685-5p, hsa-miR-4688, hsa-miR-4690-3p, hsa-miR-4691-5p, hsa-miR-4692, hsa-miR-4696, hsa-miR-4698, hsa-miR-4701-5p, hsa-miR-4703-3p, hsa-miR-4705, hsa-miR-4707-5p, hsa-miR-4708-3p, hsa-miR-4709-3p, hsa-miR-4711-3p, hsa-miR-4715-3p, hsa-miR-4716-3p, hsa-miR-4716-5p, hsa-miR-4717-3p, hsa-miR-4720-3p, hsa-miR-4721, hsa-miR-4722-5p, hsa-miR-4723-5p, hsa-miR-4724-3p,
hsa-miR-4724-5p, hsa-miR-4726-3p, hsa-miR-4727-5p, hsa-miR-4728-5p, hsa-miR-4729, hsa-miR-4731-3p, hsa-miR-4731-5p, hsa-miR-4732-5p, hsa-miR-4735-5p, hsa-miR-4736, hsa-miR-4741, hsa-miR-4742-3p, hsa-miR-4742-5p, hsa-miR-4743-5p, hsa-miR-4745-3p, hsa-miR-4747-3p, hsa-miR-4747-5p, hsa-miR-4751, hsa-miR-4753-3p, hsa-miR-4755-5p, hsa-miR-4760-5p, hsa-miR-4762-5p, hsa-miR-4763-3p, hsa-miR-4766-5p, hsa-miR-4768-3p,
hsa-miR-4768-5p, hsa-miR-4769-3p, hsa-miR-4772-3p, hsa-miR-4772-5p, hsa-miR-4773, hsa-miR-4775, hsa-miR-4784, hsa-miR-4786-3p, hsa-miR-4789-3p, hsa-miR-4791, hsa-miR-4793-3p, hsa-miR-4795-3p, hsa-miR-4795-5p, hsa-miR-4796-3p, hsa-miR-4801, hsa-miR-4802-5p, hsa-miR-4804-3p, hsa-miR-484, hsa-miR-485-3p, hsa-miR-485-5p, hsa-miR-486-3p, hsa-miR-491-5p, hsa-miR-493-3p, hsa-miR-495-5p, hsa-miR-497-5p,
hsa-miR-498-5p, hsa-miR-499a-5p, hsa-miR-5000-5p, hsa-miR-5001-5p, hsa-miR-5002-5p, hsa-miR-5003-3p, hsa-miR-5004-3p, hsa-miR-5006-3p, hsa-miR-5007-5p, hsa-miR-5008-3p, hsa-miR-500a-5p, hsa-miR-500b-3p, hsa-miR-500b-5p, hsa-miR-501-5p, hsa-miR-5011-3p, hsa-miR-5011-5p, hsa-miR-504-3p, hsa-miR-505-3p, hsa-miR-507, hsa-miR-508-3p, hsa-miR-508-5p, hsa-miR-5089-3p, hsa-miR-509-3-5p, hsa-miR-509-5p, hsa-miR-510-3p,
hsa-miR-511-3p, hsa-miR-511-5p, hsa-miR-512-3p, hsa-miR-513a-5p, hsa-miR-515-5p, hsa-miR-5186, hsa-miR-5187-3p, hsa-miR-5189-5p, hsa-miR-5193, hsa-miR-5195-5p, hsa-miR-5196-5p, hsa-miR-519a-3p, hsa-miR-519b-3p, hsa-miR-519c-3p, hsa-miR-519d-3p, hsa-miR-519e-5p, hsa-miR-520a-3p, hsa-miR-520a-5p, hsa-miR-520b-3p, hsa-miR-520c-3p, hsa-miR-520d-3p, hsa-miR-520d-5p, hsa-miR-520e-3p, hsa-miR-520f-3p, hsa-miR-520f-5p,
hsa-miR-520g-3p, hsa-miR-520g-5p, hsa-miR-520h, hsa-miR-524-5p, hsa-miR-525-5p, hsa-miR-526b-3p, hsa-miR-532-3p, hsa-miR-539-3p, hsa-miR-539-5p, hsa-miR-541-5p, hsa-miR-542-5p, hsa-miR-548a-3p, hsa-miR-548aa, hsa-miR-548ac, hsa-miR-548ae-3p, hsa-miR-548ah-3p, hsa-miR-548ah-5p, hsa-miR-548aj-3p, hsa-miR-548am-3p, hsa-miR-548ao-5p, hsa-miR-548ap-3p, hsa-miR-548aq-3p, hsa-miR-548as-3p, hsa-miR-548at-3p, hsa-miR-548at-5p,
hsa-miR-548av-5p, hsa-miR-548ax, hsa-miR-548ay-3p, hsa-miR-548az-5p, hsa-miR-548b-3p, hsa-miR-548bb-3p, hsa-miR-548c-3p, hsa-miR-548d-3p, hsa-miR-548e-5p, hsa-miR-548h-3p, hsa-miR-548j-3p, hsa-miR-548k, hsa-miR-548n, hsa-miR-548o-3p, hsa-miR-548q, hsa-miR-548s, hsa-miR-548t-3p, hsa-miR-548t-5p, hsa-miR-548v, hsa-miR-548x-3p, hsa-miR-548z, hsa-miR-550b-2-5p, hsa-miR-551b-5p, hsa-miR-552-5p, hsa-miR-555,
hsa-miR-557, hsa-miR-5582-3p, hsa-miR-5583-5p, hsa-miR-5584-5p, hsa-miR-5585-3p, hsa-miR-5585-5p, hsa-miR-5587-3p, hsa-miR-5587-5p, hsa-miR-5589-3p, hsa-miR-5590-3p, hsa-miR-561-3p, hsa-miR-567, hsa-miR-568, hsa-miR-5681a, hsa-miR-5682, hsa-miR-5685, hsa-miR-5689, hsa-miR-5691, hsa-miR-5692a, hsa-miR-5692b, hsa-miR-5692c, hsa-miR-5694, hsa-miR-5697, hsa-miR-5698, hsa-miR-570-3p,
hsa-miR-5701, hsa-miR-5703, hsa-miR-573, hsa-miR-574-5p, hsa-miR-576-3p, hsa-miR-577, hsa-miR-578, hsa-miR-5787, hsa-miR-580-3p, hsa-miR-580-5p, hsa-miR-583, hsa-miR-584-5p, hsa-miR-585-5p, hsa-miR-588, hsa-miR-590-3p, hsa-miR-593-5p, hsa-miR-599, hsa-miR-603, hsa-miR-604, hsa-miR-605-5p, hsa-miR-607, hsa-miR-6076, hsa-miR-6077, hsa-miR-608, hsa-miR-6080,
hsa-miR-6083, hsa-miR-6086, hsa-miR-6089, hsa-miR-609, hsa-miR-612, hsa-miR-6124, hsa-miR-6127, hsa-miR-6128, hsa-miR-6129, hsa-miR-613, hsa-miR-6130, hsa-miR-6133, hsa-miR-6134, hsa-miR-615-3p, hsa-miR-622, hsa-miR-623, hsa-miR-627-3p, hsa-miR-633, hsa-miR-635, hsa-miR-636, hsa-miR-647, hsa-miR-6499-3p, hsa-miR-6500-3p, hsa-miR-6501-5p, hsa-miR-6504-3p,
hsa-miR-6504-5p, hsa-miR-6505-5p, hsa-miR-6507-5p, hsa-miR-6508-3p, hsa-miR-6509-5p, hsa-miR-651-3p, hsa-miR-6511a-3p, hsa-miR-6511b-3p, hsa-miR-6512-3p, hsa-miR-6512-5p, hsa-miR-6513-3p, hsa-miR-6514-5p, hsa-miR-6515-3p, hsa-miR-6516-5p, hsa-miR-652-3p, hsa-miR-652-5p, hsa-miR-654-3p, hsa-miR-656-3p, hsa-miR-657, hsa-miR-658, hsa-miR-659-3p, hsa-miR-661, hsa-miR-665, hsa-miR-668-5p, hsa-miR-671-5p,
hsa-miR-6715a-3p, hsa-miR-6715b-5p, hsa-miR-6720-3p, hsa-miR-6720-5p, hsa-miR-6721-5p, hsa-miR-6722-3p, hsa-miR-6729-5p, hsa-miR-6731-3p, hsa-miR-6731-5p, hsa-miR-6732-3p, hsa-miR-6732-5p, hsa-miR-6733-5p, hsa-miR-6734-3p, hsa-miR-6734-5p, hsa-miR-6735-5p, hsa-miR-6736-3p, hsa-miR-6737-3p, hsa-miR-6739-3p, hsa-miR-6739-5p, hsa-miR-6742-3p, hsa-miR-6742-5p, hsa-miR-6743-5p, hsa-miR-6745, hsa-miR-6746-5p, hsa-miR-675-3p,
hsa-miR-6750-3p, hsa-miR-6751-3p, hsa-miR-6753-5p, hsa-miR-6754-3p, hsa-miR-6756-3p, hsa-miR-6757-3p, hsa-miR-6758-5p, hsa-miR-6760-3p, hsa-miR-6760-5p, hsa-miR-6761-5p, hsa-miR-6762-3p, hsa-miR-6762-5p, hsa-miR-6763-3p, hsa-miR-6764-5p, hsa-miR-6765-3p, hsa-miR-6768-5p, hsa-miR-6770-5p, hsa-miR-6771-5p, hsa-miR-6772-3p, hsa-miR-6774-5p, hsa-miR-6776-3p, hsa-miR-6778-3p, hsa-miR-6779-5p, hsa-miR-6780a-3p, hsa-miR-6780a-5p,
hsa-miR-6781-5p, hsa-miR-6782-5p, hsa-miR-6783-3p, hsa-miR-6784-3p, hsa-miR-6785-5p, hsa-miR-6787-3p, hsa-miR-6788-5p, hsa-miR-6789-3p, hsa-miR-6789-5p, hsa-miR-6791-5p, hsa-miR-6792-3p, hsa-miR-6792-5p, hsa-miR-6793-3p, hsa-miR-6794-5p, hsa-miR-6795-5p, hsa-miR-6796-5p, hsa-miR-6797-3p, hsa-miR-6798-5p, hsa-miR-6799-5p, hsa-miR-6804-5p, hsa-miR-6805-3p, hsa-miR-6805-5p, hsa-miR-6807-3p, hsa-miR-6807-5p, hsa-miR-6808-5p,
hsa-miR-6809-3p, hsa-miR-6814-5p, hsa-miR-6815-5p, hsa-miR-6817-5p, hsa-miR-6819-3p, hsa-miR-6823-3p, hsa-miR-6824-5p, hsa-miR-6825-5p, hsa-miR-6826-3p, hsa-miR-6828-5p, hsa-miR-6832-3p, hsa-miR-6832-5p, hsa-miR-6833-3p, hsa-miR-6834-5p, hsa-miR-6835-3p, hsa-miR-6837-3p, hsa-miR-6837-5p, hsa-miR-6838-5p, hsa-miR-6840-3p, hsa-miR-6842-3p, hsa-miR-6843-3p, hsa-miR-6845-5p, hsa-miR-6847-3p, hsa-miR-6847-5p, hsa-miR-6848-3p,
hsa-miR-6849-3p, hsa-miR-6851-5p, hsa-miR-6852-5p, hsa-miR-6856-5p, hsa-miR-6858-3p, hsa-miR-6859-5p, hsa-miR-6860, hsa-miR-6862-3p, hsa-miR-6864-3p, hsa-miR-6865-5p, hsa-miR-6867-3p, hsa-miR-6867-5p, hsa-miR-6868-3p, hsa-miR-6870-5p, hsa-miR-6873-5p, hsa-miR-6877-3p, hsa-miR-6877-5p, hsa-miR-6878-5p, hsa-miR-6879-5p, hsa-miR-6880-5p, hsa-miR-6883-3p, hsa-miR-6883-5p, hsa-miR-6884-3p, hsa-miR-6884-5p, hsa-miR-6886-5p,
hsa-miR-6887-3p, hsa-miR-6887-5p, hsa-miR-6888-5p, hsa-miR-6889-3p, hsa-miR-6890-3p, hsa-miR-6893-5p, hsa-miR-6895-5p, hsa-miR-7-5p, hsa-miR-708-3p, hsa-miR-7106-5p, hsa-miR-7109-5p, hsa-miR-7111-5p, hsa-miR-7113-3p, hsa-miR-7113-5p, hsa-miR-7150, hsa-miR-7151-3p, hsa-miR-7155-3p, hsa-miR-7156-3p, hsa-miR-7157-3p, hsa-miR-7157-5p, hsa-miR-7158-3p, hsa-miR-7159-3p, hsa-miR-7160-3p, hsa-miR-7160-5p, hsa-miR-7161-3p,
hsa-miR-7162-3p, hsa-miR-744-3p, hsa-miR-744-5p, hsa-miR-7515, hsa-miR-758-5p, hsa-miR-760, hsa-miR-762, hsa-miR-765, hsa-miR-766-3p, hsa-miR-766-5p, hsa-miR-769-5p, hsa-miR-7702, hsa-miR-7703, hsa-miR-7843-3p, hsa-miR-7843-5p, hsa-miR-7847-3p, hsa-miR-7849-3p, hsa-miR-7850-5p, hsa-miR-7852-3p, hsa-miR-7854-3p, hsa-miR-7977, hsa-miR-8052, hsa-miR-8054, hsa-miR-8055, hsa-miR-8061,
hsa-miR-8063, hsa-miR-8064, hsa-miR-8070, hsa-miR-8084, hsa-miR-8085, hsa-miR-8087, hsa-miR-8485, hsa-miR-873-3p, hsa-miR-875-3p, hsa-miR-877-3p, hsa-miR-877-5p, hsa-miR-885-5p, hsa-miR-887-5p, hsa-miR-888-5p, hsa-miR-889-3p, hsa-miR-9-5p, hsa-miR-922, hsa-miR-924, hsa-miR-92a-3p, hsa-miR-92b-3p, hsa-miR-93-3p, hsa-miR-93-5p, hsa-miR-935, hsa-miR-939-3p, hsa-miR-940,
hsa-miR-943, hsa-miR-944, hsa-miR-9500, hsa-miR-96-5p, hsa-miR-98-5p
